Curated Gene Ontology annotations of one organism
Evidence codes: ISS sequence or structural similarity

protein homodimerization activity (molecular function, GO:0042803)
- hemF (Oxygen-dependent coproporphyrinogen-III oxidase): enables, ISS

transaldolase activity (molecular function, GO:0004801)
- tal (Transaldolase): enables, ISS

plasma membrane (cellular component, GO:0005886)
- fluC1 (Fluoride-specific ion channel FluC 1): located in, ISS

Organism: Prochlorococcus marinus str. MIT 9312
